# TEX2

Organism: Homo sapiens
Source: miEAA, NPInter mature

microRNAs (71):
hsa-miR-101-3p, hsa-miR-105-3p, hsa-miR-106a-3p, hsa-miR-1193, hsa-miR-1225-3p, hsa-miR-126-3p, hsa-miR-1278, hsa-miR-1301-3p, hsa-miR-1305, hsa-miR-130a-3p, hsa-miR-130b-3p, hsa-miR-135a-5p, hsa-miR-135b-3p, hsa-miR-139-3p, hsa-miR-142-3p, hsa-miR-16-2-3p, hsa-miR-182-3p, hsa-miR-1825, hsa-miR-18a-3p, hsa-miR-18b-3p, hsa-miR-1910-5p, hsa-miR-195-3p, hsa-miR-196a-3p, hsa-miR-19a-3p, hsa-miR-19b-1-5p,
hsa-miR-2110, hsa-miR-224-3p, hsa-miR-23a-3p, hsa-miR-23b-3p, hsa-miR-296-3p, hsa-miR-299-3p, hsa-miR-301a-3p, hsa-miR-301b-3p, hsa-miR-302b-3p, hsa-miR-302d-3p, hsa-miR-30a-3p, hsa-miR-30b-3p, hsa-miR-30c-1-3p, hsa-miR-30d-3p, hsa-miR-30e-3p, hsa-miR-335-3p, hsa-miR-338-3p, hsa-miR-33a-3p, hsa-miR-34b-3p, hsa-miR-425-3p, hsa-miR-4256, hsa-miR-4267, hsa-miR-4275, hsa-miR-4295, hsa-miR-4307,
hsa-miR-449c-3p, hsa-miR-454-3p, hsa-miR-4735-3p, hsa-miR-493-3p, hsa-miR-495-3p, hsa-miR-497-3p, hsa-miR-512-3p, hsa-miR-513a-3p, hsa-miR-514a-3p, hsa-miR-514b-3p, hsa-miR-522-3p, hsa-miR-543, hsa-miR-548d-3p, hsa-miR-548l, hsa-miR-548q, hsa-miR-548v, hsa-miR-605-5p, hsa-miR-656-3p, hsa-miR-662, hsa-miR-876-3p, hsa-miR-96-3p
